Organism: Caenorhabditis elegans
Source: Alliance of Genome Resources disease annotations
Evidence codes: IEA electronic annotation

Associated genes (1):
- unc-68 (Ryanodine receptor): implicated via orthology, IEA based on RYR1 (Hsa)

Disease: intracranial vasospasm
Constriction of arteries in the SKULL due to sudden, sharp, and often persistent smooth muscle contraction in blood vessels. Intracranial vasospasm results in reduced vessel lumen caliber, restricted blood flow to the brain, and BRAIN ISCHEMIA that may lead to hypoxic-ischemic brain injury (HYPOXIA-ISCHEMIA, BRAIN).
Identifier: DOID:13100
Synonyms: cerebral angiospasm; cerebral angiospasms; Cerebral Artery Spasm; Cerebral Artery Spasms; Cerebral Vasospasm; Cerebral Vasospasms
Parent terms: is a cerebrovascular disease
